Organism: Bos taurus
Source: Gene Ontology annotations
Aspect: biological process
Evidence codes: IBA biological aspect of ancestor; IEA electronic annotation; ISS sequence or structural similarity

Genes annotated directly (11):
- AP5B1 (adaptor related protein complex 5 subunit beta 1): involved in, IEA; ISS; IBA
- AP5M1 (adaptor related protein complex 5 subunit mu 1): involved in, ISS; IBA
- DPY30 (dpy-30 histone methyltransferase complex regulatory subunit): involved in, ISS; IEA
- LAMTOR1: involved in, IEA; ISS
- RAB13 (RAB13, member RAS oncogene family): involved in, IEA; ISS
- RAB5A (RAB5A, member RAS oncogene family): involved in, ISS
- RAB5C (RAB5C, member RAS oncogene family): involved in, IEA; ISS
- SGSM3 (small G protein signaling modulator 3): involved in, ISS; IEA
- SNX27 (sorting nexin 27): involved in, ISS; IEA
- VPS4A (vacuolar protein sorting 4 homolog A): involved in, IBA; IEA
- WASHC1 (WASH complex subunit 1): involved in, ISS

Genes annotated directly: involved in, IEA (10):
ABCA1 AP5S1 AP5Z1 BLOC1S6 CDC50B PICALM RAB22A RAB5B TMCC1 WASHC4

Genes annotated directly: involved in, IBA (14):
ALS2CL, REPS1, BLOC1S2, SNX33, ARL8A, VPS16, ZFYVE9, BLOC1S1, ALS2, ANXA8L1, ARL8B, ZFYVE16, EPS15L1, VPS4B

Further genes annotated to more specific terms (134):
AKTIP, ANKRD27, ANKRD50, AP3D1, ARF6, ARL1, ATG14, BAIAP3, BECN1, BET1L, BLTP3B, CCDC22, CCDC93, CHMP1B, CHMP2B, CHMP3, CHMP4A, CHMP4C, CHMP5, CLN5, DENND1A, DENND1B, DENND1C, DENND2A, DENND5A,
DMXL1, DYNC1LI1, EHBP1L1, EHD1, EHD4, EMP2, ERBIN, F1ML34, FHIP1B, GCC2, GGA1, GRIP2, HEATR5B, HGS, HOOK1, HOOK2, HOOK3, LAPTM4B, LEPROT, LEPROTL1, LMTK2, LRRC7, LYST, MICALL1, MVB12A,
MYO1D, NSG1, PHETA1, PHETA2, PIKFYVE, PREPL, PTPN23, RAB11A, RAB11B, RAB11FIP4, RAB14, RAB17, RAB4B, RAB6A, RAB7A, RAB7B, RAB8A, RAB8B, RCSD1, RGP1, RHOBTB3, RIC1, RILP, RNF126, RUFY1,
RUFY4, SCRIB, SEC13, SEC16A, SEC23A, SLC66A2, SNF8, SNX1, SNX16, SNX17, SNX2, SNX3, SNX30, SNX4, SNX5, SNX6, SNX8, SORL1, STX10, STX16, STX5, TBC1D10A, TBC1D10B, TBC1D10C, TBC1D17,
TBC1D23, TBC1D5, TMEM50B, TMF1, TRAPPC10, TRAPPC2, TRAPPC2L, TRAPPC9, UBE2O, UBXN6, VAMP3, VAMP4, VCP, VPS13B, VPS25, VPS26A, VPS26B, VPS26C, VPS28, VPS29, VPS35, VPS35L, VPS36, VPS50, VPS51,
VPS52, VPS53, VPS54, VTA1, VTI1A, VTI1B, WASHC2C, WDR81, WDR91

GO term: endosomal transport
The directed movement of substances mediated by an endosome, a membrane-bounded organelle that carries materials enclosed in the lumen or located in the endosomal membrane.
Identifier: GO:0016197
Synonyms: endosome localisation
Parent terms: is a vesicle-mediated transport; is a intracellular transport
Child terms with annotated genes: endocytic recycling (55); endosome transport via multivesicular body sorting pathway (20); retrograde transport, endosome to Golgi (65); trans-Golgi network to recycling endosome transport (1); vesicle-mediated transport between endosomal compartments (18); synaptic vesicle endosomal processing (2)
